Organism: Xenopus laevis
Source: Gene Ontology annotations
Aspect: biological process
Evidence codes: ISS sequence or structural similarity

Genes annotated directly (2):
- atoh7.S (atonal bHLH transcription factor 7 S homeolog): acts upstream of or within, ISS
- atoh7.L (atonal bHLH transcription factor 7 L homeolog): acts upstream of or within, ISS

GO term: positive regulation of retinal ganglion cell axon guidance
Any process that activates or increases the frequency, rate or extent of retinal ganglion cell axon guidance.
Identifier: GO:1902336
Synonyms: positive regulation of retinal ganglion cell axon pathfinding; up regulation of retinal ganglion cell axon guidance; up regulation of retinal ganglion cell axon pathfinding; up-regulation of retinal ganglion cell axon guidance; up-regulation of retinal ganglion cell axon pathfinding; upregulation of retinal ganglion cell axon guidance
Parent terms: is a regulation of retinal ganglion cell axon guidance; is a positive regulation of axon guidance
Regulates: positively regulates retinal ganglion cell axon guidance
